microRNA set: positive regulation of pyloric antrum smooth muscle contraction (GO:0120072)
Species: Rattus norvegicus
Database: miEAA, GO Annotations indirect mature

microRNAs (1):
rno-miR-193b-3p
